Gene set: Infective Vaginitis
Species: Homo sapiens
Database: Harmonizome dataset DisGeNET Gene-Disease Associations
Link: https://www.disgenet.org/browser/0/1/0/C0404521
Set type: disease
Association: gene-disease associations curated from genetic association studies
Measurement: genetic association by data aggregation from genome-wide association and other genetic association studies

Genes (18):
SCLT1, ITIH4, DEFB4A, ATG5, CCR5, ELK4, IFNA1, CXCL1, CXCR2, DEFB4B, PSAP, IFNA13, MBL2, LRRCC1, ELK3, PLB1, IFNA2, PTPRH
